Organism: Drosophila melanogaster
Source: TFLink, small-scale evidence

Targets (1):
- Phm (Peptidylglycine-alpha-hydroxylating monooxygenase): electrophoretic mobility shift assay [REDfly]; PMID 20965965, 17967878

Transcription factor: dimm (dimmed)
